# GATA1 (GATA binding protein 1)

Organism: Homo sapiens
Source: DoRothEA
Confidence scale: A (highest, curated) to E (lowest, predicted from motifs or co-expression)

Confidence A, negative mode of regulation (1):
HEMGN

Confidence A, positive mode of regulation (14):
AGGF1 ALAS2 CCR3 COPS5 CYBB EPO GFI1B GP6 HBB HBG1 NFE2 PF4 TBXA2R WT1
